Organism: Homo sapiens
Source: Harmonizome dataset GO Biological Process Annotations 2015
Set type: biological process

Genes (7):
EREG IFNG IL1B TIRAP TLR1 TLR6 TRAF6

Gene set: positive regulation of interleukin-6 biosynthetic process
Any process that activates or increases the frequency, rate or extent of the chemical reactions and pathways resulting in the formation of interleukin-6. (Gene Ontology, GO_0045410)
Link: http://amigo.geneontology.org/amigo/term/GO:0045410
